Organism: Mus musculus
Source: miEAA, GO Annotations indirect mature

microRNAs (12):
mmu-miR-10a-5p, mmu-miR-10b-5p, mmu-miR-1195, mmu-miR-1199-5p, mmu-miR-1934-5p, mmu-miR-3089-5p, mmu-miR-339-5p, mmu-miR-5099, mmu-miR-5135, mmu-miR-706, mmu-miR-804, mmu-miR-876-5p

microRNA set: subcortical maternal complex (GO:0106333)
